# sarcomere

Organism: Homo sapiens
Source: Harmonizome dataset COMPARTMENTS Curated Protein Localization Evidence Scores
Set type: cellular component
Association: protein-cellular component associations by integrating evidence from manual literature curation
Measurement: association by literature curation

The repeating unit of a myofibril in a muscle cell, composed of an array of overlapping thick and thin filaments between two adjacent Z discs. (Gene Ontology, GO_0030017)

Genes (155):
TNNT3, ACTC1, TRIM63, FBP2, ACTA1, DST, CACNA1S, ILK, MYOT, TNNC1, ATP2A1, SYNE1, TNNT2, TNNI2, TNNI3, TPM3, RYR1, NEB, FRG1, SYNE2, DNAJB6, PALLD, FHOD3, OBSCN, SORBS2,
ANK1, DES, PARVB, MYOZ2, TNNT1, FLNB, ACTN2, MYO18B, ALDOA, LDB3, TNNC2, MYPN, NEBL, TPM1, IGFN1, TPM2, HRC, TPM4, MYL7, MYL1, MYL3, MYL2, MYOM3, MYOM1, TTN,
CAPN3, MYH4, MYH6, MYH3, MYH2, BMP10, ATP2B4, PAK1, HABP4, MYH7, CFL2, CSRP3, NEXN, PSMA6, MYBPC3, KY, FKBP1B, KLHL41, CALM1, CALM3, FKBP1A, CALM2, TCAP, SLC4A1, GCOM1,
OBSL1, SRI, SYNPO2, SCN3B, CTNNB1, RYR2, CACNA1C, CACNA1D, CASQ2, BIN1, SCN1A, AHNAK2, MYLK2, PPP2R5A, MYH8, PDE4B, ABRA, PSEN1, PSEN2, ANK2, SCN8A, MYL4, PGM5, ANKRD1, KCNE1,
SLC8A1, JUP, SPHKAP, CASQ1, LRRC10, KCNN2, MYL12B, CAPZB, KCNA5, SMPX, PPP3CA, TRPC1, ACTN1, ACTN4, TMOD3, SPTAN1, MYH1, CAVIN4, TMOD4, TRIM32, ARF1, AKAP4, SYNPO2L, MYL12A, TIMP4,
MEF2C, MYOM2, JPH2, JPH1, MMP2, S100A1, ITGB1BP2, ANKRD2, MYL9, ADRA1A, MYOZ3, ANK3, BAG3, HSPB1, FHL2, FHL3, GLRX3, HDAC4, SYNC, CRYAB, XIRP2, ABCC9, KRT8, FBXO32, LMAN1,
ANKRD23, HOMER1, TNNI1, KRT19, KAT2B
